GO term: cellular response to high light intensity
Species: Sus scrofa
Database: Gene Ontology annotations
Description: Any process that results in a change in state or activity of a cell (in terms of movement, secretion, enzyme production, gene expression, etc.) as a result of a high light intensity stimulus.
Identifier: GO:0071486
Parent terms: is a response to high light intensity; is a cellular response to light intensity
Aspect: biological process
Evidence codes: IEA electronic annotation

Genes annotated directly (1):
- SLC24A4 (solute carrier family 24 member 4): involved in, IEA
